# PMC8375304-Table 5.XLSX-Reactome up-regulated-Unnamed 15

Organism: Homo sapiens
Source: Enrichr library Rummagene signatures
Set type: gene sets mined from supplementary tables of open-access papers
Resource: https://rummagene.com/

Labelled up (12):
ALB CCT4 CCT5 DDX39B DYNLL1 MYH9 RPL6 RPL7 RPL7A RPL8 RPS16 RPS4X

Study: PMC8375304
